# rno-miR-3072

Organism: Rattus norvegicus
Source: miRDB v6.0
Method: targets predicted by MirTarget, scored from 50 to 100; a score above 80 is most likely real

Predicted targets, score 80 to 90 (12):
- Camlg (calcium modulating ligand)
- Nkiras2 (NFKB inhibitor interacting Ras-like 2)
- Tnfrsf12a (TNF receptor superfamily member 12A)
- Septin6 (septin 6)
- Zfp385a (zinc finger protein 385A)
- Kcnab3 (potassium voltage-gated channel subfamily A regulatory beta subunit 3)
- Agap2 (ArfGAP with GTPase domain, ankyrin repeat and PH domain 2)
- Ppfia3 (PPFI scaffold protein A3)
- Ndfip1 (Nedd4 family interacting protein 1)
- Phf12 (PHD finger protein 12)
- Ahsa2 (activator of HSP90 ATPase homolog 2)
- Cdc42bpg (CDC42 binding protein kinase gamma)

Predicted targets, score 90 to 100 (1):
- B4galt2 (beta-1,4-galactosyltransferase 2)
